Organism: Caenorhabditis elegans
Source: Alliance of Genome Resources curated wild-type expression

Genes expressed here (3):
- egl-18 (Putative transcription factor egl-18): (Nematoda Life Stage, in situ reporter) PMID:11532911
- elt-6 (Transcription factor elt-6): (Nematoda Life Stage, in situ reporter) PMID:11532911
- ten-1 (EGF-like domain-containing protein;Teneurin-1;Tox-GHH domain-containing protein): (Nematoda Life Stage, in situ reporter) PMID:15936327

Structure: ABpraaaaaa
embryonic cell
Identifier: WBbt:0005988
Parent terms: is a embryonic cell
